# cardiac conduction system development (GO:0003161)

Organism: Mus musculus
Source: miEAA, GO Annotations indirect mature

microRNAs (24):
- mmu-miR-467f
- mmu-miR-144-3p
- mmu-miR-15a-5p
- mmu-miR-27a-3p
- mmu-miR-503-5p
- mmu-miR-26a-5p
- mmu-miR-124-3p
- mmu-miR-7212-3p
- mmu-miR-16-1-3p
- mmu-miR-133a-3p
- mmu-miR-122-5p
- mmu-miR-669c-3p
- mmu-miR-340-5p
- mmu-let-7b-5p
- mmu-miR-125b-1-3p
- mmu-miR-330-5p
- mmu-miR-324-3p
- mmu-miR-466f-3p
- mmu-miR-466q
- mmu-miR-8118
- mmu-miR-301b-3p
- mmu-miR-503-3p
- mmu-miR-1a-3p
- mmu-miR-672-3p
